ICD10:G711
Homo sapiens, DISEASES (Jensen lab), knowledge channel; confidence from 1 to 5

Genes annotated directly (2):
- CNBP (CCHC-type zinc finger nucleic acid binding protein): confidence 5, MedlinePlus
- DMPK (DM1 protein kinase): confidence 5, MedlinePlus
